# CAGCACU

Organism: Gallus gallus
Source: miEAA, miRBase Seed family mature

microRNAs (1):
gga-miR-6654-3p
